PMC4148147 F7
Homo sapiens, Enrichr library PFOCR Pathways 2023

Study: PMC4148147
Set type: genes read from a pathway figure of a published paper
Resource: https://pfocr.wikipathways.org/

Genes (9):
- F7 (coagulation factor VII)
- IRAK1 (interleukin 1 receptor associated kinase 1)
- IRF7 (interferon regulatory factor 7)
- MAVS (mitochondrial antiviral signaling protein)
- MYD88 (MYD88 innate immune signal transduction adaptor)
- PDC (phosducin)
- TLR7 (toll like receptor 7)
- TNF (tumor necrosis factor)
- TRAF3 (TNF receptor associated factor 3)
